Organism: Homo sapiens
Source: ChEA3 tissue library, heart
Content: genes co-expressed with the factor in samples of this tissue

Co-expressed genes (300):
ZNF805, BIRC6, ZNF543, GDAP2, ZNF483, POMK, ATAD2B, ZNF557, WDFY3, ZBED6, ZNF426, ZNF141, CEP192, CEP350, ERCC6L2, SCAF8, SMG1P3, MYO9A, SLC60A2, HELB, AGO3, HSPD1P11, ZNF236, AL023806.1, ZNF451,
RP11-474L11.5, ZNF780A, TULP4, NOL9, ZNF772, ZNF562, DENND4C, ZNF268, TNRC6B, TBC1D32, ZNF407, REV3L, RAPGEF6, ZNF708, BDP1, SETX, ZNF788P, AKR1B15, INO80D, KLRD1, HERC1, ZNF490, HNRNPA1P54, METTL25, CTCFL,
ERVW-1, KIAA0825, CDKAL1, ZNF81, MYCBP2, ZNF91, PTPRG, ZNF254, EFCAB6, ATM, OTULIN, CENPC, AC000367.1, RP11-9J18.1, ARID2, ZBTB8B, PUS7L, BNIP3P42, MDM4, MAGEB10, UBR5, SENP5, ZNF595, RP11-176H8.1, POU5F2,
PDE6A, RP11-454F8.2, CYB5R5, NBAS, ZNF644, SPATA6L, ZNF445, RPL29P14, SMAD2, VCPIP1, PCDHA4, ANKRD36C, ZNF714, UTP20, AP004290.1, MCM9, SMG1P5, CCDC30, RP11-169L17.3, VPS13B, BLTP1, GPATCH2L, RP11-420K10.1, ASH1L, RP11-631M6.3,
CCDC122, GPR137C, ZNF430, MKLN1, RPL3P6, CHD6, MPHOSPH9, FAM227A, NPFFR1, ZNF551, STK3, MRPL42, ZNF782, CHD9, MLH3, SMG1P1, RTTN, C4BPB, FAM135A, RP11-687F6.4, KYNU, MAP3K4, RP11-536C10.3, KMT2C, XRCC2,
RALGAPA1P1, PRSS48, PABPC1P11, TAS2R30, NBEAL1, RALGAPA1, PLCG2, FANCC, TBC1D31, LRRTM2, ODCP, TRPM7, ZNF85, RP11-506H20.2, HECTD1, JMJD1C, SIGLEC8, RP11-603K19.1, TMEM212, RP1-76C18.1, ZNF26, OTUD4P1, RANBP17, ARFGEF1, SETD2,
TMEM33, TMPPE, RANBP2, MED13, ANKAR, AC073052.1, NRIP1, MACF1, SPG11, ZNF250, ZFX, RP11-329J18.4, POFUT3, LNPEP, ZKSCAN3, ZNF519, MTRFR, CCDC144BP, ANKRD36, DYNC1H1, SERPINA10, PCDH9, ZNF283, EPPIN, APOL4,
LINC02898, MEGF11, ZNF660, LIFR, CDKL5, RP11-75A9.3, IKZF2, FNIP1, RP11-397P13.6, ZNF124, RP11-274B21.1, ANKRD17, NUP155, ANGEL2, ASB3, RP11-508N12.3, RP11-177N22.2, MBD5, ZNF431, ZNF776, DDX6, RP11-351O1.4, ARFGEF2, SAG, ZNF549,
TTC21B, INTS2, RLF, HTR3B, LHFPL5, KMT2A, ZNF652, AKR7L, LCLAT1, KDM5A, ZNF726, NF1, CHRM5, GK5, ADAM32, DDHD1, BMPR1A, MAP3K2, ZNF548, RP11-2J18.1, RP11-216N14.7, PCNX1, DYRK1A, ITPR1, IYD,
RREB1, ITK, CCDC7, PDS5B, SACS, ZNF737, UBN2, LPP, SHPRH, NXNL2, COL10A1, APC, BLTP3B, PRH2, ZNF678, GYG2P1, BRAF, RP11-578F21.1, TMEM213, DYNC2H1, CNKSR3, UGT1A1, MARK2P8, CTBP2P8, ZNF333,
ZNF462, SPATA6, PGBD2, IGFL4, NUP98, RP11-98J23.1, ZDBF2, SYDE2, ADGRB3, BMP2KL, SHC4, RP11-17E4.1, PHC3, SRFBP1, CCDC171, TMC2, ZNF101, KIF6, AHNAK, MDN1, RP11-288K12.1, ZBTB25, AHCTF1, RP11-420A21.1, MTO1,
QSER1, ZDHHC15, BMPR1AP1, C8orf34, CAP2P1, USP34, NIPBL, DMXL2, RP11-315D13.1, ADGRL3, DUTP7, KIAA2012, ZNF429, LRP6, HTN3, CNTLN, AC010886.2, INVS, ZBTB3, SLC2A3P4, TIGD1, ZNF518B, PRDX2P3, RAD54L2, PIK3C3

Transcription factor: ZNF460 (zinc finger protein 460)
